Ectonucleotide pyrophosphatase/phosphodiesterase family (ENPP)
Homo sapiens, HGNC gene groups

References: PMID:19598106.

Identifier: HGNC group 1821

Members (7):
- ENPP6 (ectonucleotide pyrophosphatase/phosphodiesterase 6)
- ENPP4 (ectonucleotide pyrophosphatase/phosphodiesterase 4)
- ENPP5 (ectonucleotide pyrophosphatase/phosphodiesterase family member 5)
- ENPP3 (ectonucleotide pyrophosphatase/phosphodiesterase 3)
- ENPP2 (ectonucleotide pyrophosphatase/phosphodiesterase 2)
- ENPP7 (ectonucleotide pyrophosphatase/phosphodiesterase 7)
- ENPP1 (ectonucleotide pyrophosphatase/phosphodiesterase 1)
